regulation of T cell proliferation
Sus scrofa, Gene Ontology annotations

Any process that modulates the frequency, rate or extent of T cell proliferation.

Identifier: GO:0042129
Synonyms: regulation of T lymphocyte proliferation; regulation of T-cell proliferation; regulation of T-lymphocyte proliferation
Parent terms: is a regulation of lymphocyte proliferation; is a regulation of T cell activation
Regulates: regulates T cell proliferation
Child terms with annotated genes: regulation of immature T cell proliferation (7); positive regulation of T cell proliferation (51); negative regulation of T cell proliferation (26); regulation of activated T cell proliferation (21); regulation of alpha-beta T cell proliferation (15)
Aspect: biological process
Evidence codes: IBA biological aspect of ancestor; IEA electronic annotation

Genes annotated directly (2):
- IL27 (interleukin 27): involved in, IEA; IBA
- TNFRSF1B (TNF receptor superfamily member 1B): involved in, IBA; IEA

Genes annotated directly: involved in, IEA (4):
CTLA4, VTCN1, CD28, EBI3

Further genes annotated to more specific terms (77):
- IL6ST (interleukin 6 cytokine family signal transducer)
- IL18 (interleukin 18)
- VSIG4 (V-set and immunoglobulin domain containing 4)
- IL15 (interleukin 15)
- IL6 (interleukin 6)
- CD3E (CD3 epsilon subunit of T-cell receptor complex)
- PRKAR1A (protein kinase cAMP-dependent type I regulatory subunit alpha)
- CD274 (CD274 molecule)
- NCK1 (NCK adaptor protein 1)
- IGF2 (insulin like growth factor 2)
- IGFBP2 (insulin like growth factor binding protein 2)
- SHH (sonic hedgehog signaling molecule)
- A0A8W4FF84
- CD81 (CD81 molecule)
- GLMN (glomulin, FKBP associated protein)
- IL1B (interleukin 1 beta)
- XCL1 (chemokine (C motif) ligand 1)
- ARG2 (arginase 2)
- TNFSF9 (TNF superfamily member 9)
- VCAM1 (vascular cell adhesion molecule 1)
- AIF1 (allograft inflammatory factor 1)
- PDCD1LG2 (programmed cell death 1 ligand 2)
- HHLA2 (HHLA2 member of B7 family)
- IHH (Indian hedgehog signaling molecule)
- CCR2 (C-C motif chemokine receptor 2)
- LAPTM5 (lysosomal protein transmembrane 5)
- SCRIB (scribble planar cell polarity protein)
- STAT5B (signal transducer and activator of transcription 5B)
- TYK2 (tyrosine kinase 2)
- MAPK8IP1 (mitogen-activated protein kinase 8 interacting protein 1)
- FOXJ1 (forkhead box J1)
- RIPK3 (receptor interacting serine/threonine kinase 3)
- PLA2G2A (phospholipase A2 group IIA)
- SLA-DMB (swine leukocyte antigen complex, class II, DM beta)
- CCDC88B (coiled-coil and HOOK domain protein 88B)
- CD276 (CD276 molecule)
- IL2RA (interleukin 2 receptor subunit alpha)
- PLA2G2F (phospholipase A2 group IIF)
- TRAF6 (TNF receptor associated factor 6)
- LOC110258578
- ICOSLG (inducible T cell costimulator ligand)
- ZP3 (zona pellucida glycoprotein 3)
- IRF1 (interferon regulatory factor 1)
- ZBTB7B (zinc finger and BTB domain containing 7B)
- TFRC (transferrin receptor)
- ANXA1 (annexin A1)
- HAVCR2 (hepatitis A virus cellular receptor 2)
- TMEM131L (transmembrane 131 like)
- PLA2G2D (phospholipase A2 group IID)
- JAK2 (Janus kinase 2)
- PTPN22 (protein tyrosine phosphatase non-receptor type 22)
- IL1A (interleukin 1 alpha)
- ZP4 (zona pellucida glycoprotein 4)
- TNFRSF13C (TNF receptor superfamily member 13C)
- STAT5A (signal transducer and activator of transcription 5A)
- IL23A (interleukin 23 subunit alpha)
- LOC110255300
- PLA2G5 (phospholipase A2 group V)
- RC3H1 (ring finger and CCCH-type domains 1)
- IL21 (interleukin 21)
- GPNMB (glycoprotein nmb)
- CD1D (CD1d molecule)
- LEP (leptin)
- CD40LG (CD40 ligand)
- AGER (advanced glycosylation end-product specific receptor)
- PTPRC (protein tyrosine phosphatase receptor type C)
- DLG5 (discs large MAGUK scaffold protein 5)
- CD24
- IL12B (interleukin 12B)
- RASAL3 (RAS protein activator like 3)
- ARG1 (arginase 1)
- FOXP3 (forkhead box P3)
- TMIGD2 (transmembrane and immunoglobulin domain containing 2)
- CD6 (CD6 molecule)
- SLAMF1 (signaling lymphocytic activation molecule family member 1)
- LGALS9 (galectin 9)
- PTPN11 (protein tyrosine phosphatase non-receptor type 11)
